# negative regulation of branching morphogenesis of a nerve

Organism: Rattus norvegicus
Source: Gene Ontology annotations
Aspect: biological process
Evidence codes: IDA direct assay; IMP mutant phenotype

Any process that stops, prevents, or reduces the frequency, rate or extent of branching morphogenesis of a nerve.

Genes annotated directly (4):
- Cpe (carboxypeptidase E): involved in, IMP PMID:19553464
- Hnrnpk (heterogeneous nuclear ribonucleoprotein K): involved in, IMP PMID:22102872
- Il1b (interleukin 1 beta): involved in, IDA PMID:22270046
- Bcl11a (BCL11 transcription factor A): involved in, IMP PMID:19616629

Identifier: GO:2000173
Parent terms: is a negative regulation of developmental process; is a negative regulation of multicellular organismal process; is a regulation of branching morphogenesis of a nerve
Regulates: negatively regulates branching morphogenesis of a nerve
